# vitamin K metabolic process

Organism: Macaca mulatta
Source: Gene Ontology annotations
Aspect: biological process
Evidence codes: IBA biological aspect of ancestor; IEA electronic annotation

The chemical reactions and pathways involving any of the forms of vitamin K, quinone-derived vitamins which are involved in the synthesis of blood-clotting factors in mammals. Vitamin K substances share a methylated naphthoquinone ring structure and vary in the aliphatic side chains attached to the molecule.

Genes annotated directly (6):
- VKORC1L1 (vitamin K epoxide reductase complex subunit 1 like 1): involved in, IBA; IEA
- VKORC1 (vitamin K epoxide reductase complex subunit 1): involved in, IEA; IBA
- AIFM2 (AIF family member 2): involved in, IEA
- NQO1 (NAD(P)H quinone dehydrogenase 1): involved in, IEA
- GGCX (gamma-glutamyl carboxylase): involved in, IBA; IEA
- PRSS53 (serine protease 53): involved in, IEA

Further genes annotated to more specific terms (3):
- CYP4F8 (cytochrome P450 family 4 subfamily F member 8)
- LOC719317 (cytochrome P450 4F2)
- UBIAD1 (UbiA prenyltransferase domain containing 1)

Identifier: GO:0042373
Synonyms: vitamin K metabolism
Parent terms: is a ketone metabolic process
Child terms with annotated genes: vitamin K biosynthetic process (1); vitamin K catabolic process (2)
